GO0032736 positive regulation of interleukin 13 production
Homo sapiens, miEAA, miRWalk GO mature

microRNAs (8):
- hsa-miR-132-3p
- hsa-miR-615-3p
- hsa-miR-92a-3p
- hsa-miR-218-5p
- hsa-miR-1-3p
- hsa-miR-138-5p
- hsa-miR-335-5p
- hsa-miR-125a-5p
